Progenitor-like CD8+ T cell, Skin
Mus musculus, CellMarker 2.0

Papers: Helpless Priming Sends CD8+ T Cells on the Road to Exhaustion. Frontiers in immunology 2020 (PMID 33123174)
Tissue: Skin
Condition: normal

Marker genes (1):
- Tcf7 (transcription factor 7, T cell specific): reported as TCF-1; experiment (PMID 33123174)
